# polarity specification of proximal/distal axis

Organism: Rattus norvegicus
Source: Gene Ontology annotations
Aspect: biological process
Evidence codes: ISO sequence orthology

Any process resulting in the establishment of polarity along the proximal/distal axis.

Genes annotated directly (2):
- Wnt8a (Wnt family member 8A): acts upstream of or within, ISO
- Nodal (nodal growth differentiation factor): acts upstream of or within, ISO

Identifier: GO:0010085
Parent terms: is a specification of axis polarity; part of proximal/distal axis specification
